Gene set: aortic aneurysm
Species: Homo sapiens
Database: Harmonizome dataset HPO Gene-Disease Associations
Description: An aortic disease that is characterized by an enlargement (dilation) of the aorta to greater than 1.5 times normal size. (Human Disease Ontology, DOID_3627)
Link: http://compbio.charite.de/hpoweb/showterm?id=HP:0004942
Set type: phenotype
Association: gene-phenotype associations by mapping disease genes to disease phenotypes
Measurement: association by data aggregation

Genes (11):
- ACTA2 (actin alpha 2, smooth muscle)
- EFEMP2 (EGF-like fibulin extracellular matrix protein 2)
- FBLN5 (fibulin 5)
- FBN1 (fibrillin 1)
- MED12 (mediator complex subunit 12)
- MYH11 (myosin heavy chain 11)
- MYLK (myosin light chain kinase)
- PRKG1 (protein kinase cGMP-dependent 1)
- SMAD3 (SMAD family member 3)
- TGFBR1 (transforming growth factor beta receptor 1)
- TGFBR2 (transforming growth factor beta receptor 2)
